benoxaprofen
Homo sapiens, Harmonizome dataset CTD Gene-Chemical Interactions

A monocarboxylic acid that is propionic acid substituted at position 2 by a 2-(4-chlorophenyl)-1,3-benzoxazol-5-yl group. It was used as a non-steroidal anti-inflammatory drug until 1982 when it was withdrawn from the market due to adverse side-effects including liver necrosis, photosensitivity, and carcinogenicity in animals. (Chemical Entities of Biological Interest Ontology, CHEBI_76114)

Link: http://ctdbase.org/detail.go?type=chem&acc=C011677
Set type: chemical
Association: gene-chemical associations by manual literature curation
Measurement: association by literature curation

Genes (9):
- GUSB (glucuronidase beta)
- LHB (luteinizing hormone subunit beta)
- ALOX5 (arachidonate 5-lipoxygenase)
- EHHADH (enoyl-CoA hydratase and 3-hydroxyacyl CoA dehydrogenase)
- CYP1A2 (cytochrome P450 family 1 subfamily A member 2)
- ALB (albumin)
- UGT2B7 (UDP glucuronosyltransferase family 2 member B7)
- CYP1A1 (cytochrome P450 family 1 subfamily A member 1)
- ALOX12 (arachidonate 12-lipoxygenase, 12S type)
